Gene set: RPL11A
Species: Saccharomyces cerevisiae
Database: YeastEnrichr library PPI Hubs BioGRID 2018
Set type: interaction partners of the named gene

Genes (55):
- APL2 (Apl2p)
- ASC1 (40S ribosomal protein RACK1 ASC1)
- BRE5 (Bre5p)
- CPR6 (peptidylprolyl isomerase CPR6)
- DHH1 (DExD/H-box ATP-dependent RNA helicase DHH1)
- ENP1 (snoRNA-binding rRNA-processing protein ENP1)
- FAP7 (nucleoside-triphosphatase)
- GIS2 (mRNA-binding translational activator GIS2)
- HEK2 (Hek2p)
- HSP82 (Hsp90 family chaperone HSP82)
- KRR1 (ribosome biosynthesis protein KRR1)
- LSG1 (ribosome biogenesis GTPase LSG1)
- NAB2 (mRNA-binding protein NAB2)
- NOC2 (mRNA-binding ribosome synthesis protein NOC2)
- NOC4 (ribosome biosynthesis protein NOC4)
- NOG1 (putative GTPase NOG1)
- NOG2 (putative GTPase NOG2)
- NOP13 (Nop13p)
- NOP15 (rRNA-binding ribosome biosynthesis protein NOP15)
- NOP2 (rRNA (cytosine-C5-)-methyltransferase NOP2)
- NOP7 (mRNA-binding ribosome synthesis protein NOP7)
- NUG1 (RNA-binding GTPase NUG1)
- ORC1 (origin recognition complex subunit 1)
- PHO4 (phosphate-sensing transcription factor PHO4)
- RIX1 (Rix1p)
- RKR1 (ubiquitin-protein ligase RKR1)
- RLP7 (Rlp7p)
- RMP1 (Rmp1p)
- RPB3 (DNA-directed RNA polymerase II core subunit RPB3)
- RPF2 (rRNA-binding ribosome biosynthesis protein RPF2)
- RPL16A (60S ribosomal protein uL13 RPL16A)
- RPL5 (60S ribosomal protein uL18 RPL5)
- RQC1 (Rqc1p)
- RRS1 (ribosome biogenesis protein RRS1)
- SBP1 (Sbp1p)
- SCP160 (Scp160p)
- SDO1 (guanine nucleotide exchange factor SDO1)
- SLA1 (cytoskeletal protein-binding protein SLA1)
- SMT3 (SUMO family protein SMT3)
- SNF2 (SWI/SNF catalytic subunit SNF2)
- SNL1 (Snl1p)
- SRO9 (Sro9p)
- SSA1 (Hsp70 family ATPase SSA1)
- SSB2 (Hsp70 family ATPase SSB2)
- SSZ1 (ribosome-associated complex protein SSZ1)
- SXM1 (Sxm1p)
- SYO1 (Syo1p)
- TMA108 (Tma108p)
- TMA46 (translation machinery-associated protein TMA46)
- TOM1 (E3 ubiquitin-protein ligase TOM1)
- UBC
- UBP3 (mRNA-binding ubiquitin-specific protease UBP3)
- VAM6 (Vam6p)
- VID24 (glucose-induced degradation complex subunit VID24)
- VID30 (glucose-induced degradation complex subunit VID30)
